Gene list: BIOCARTA_HDAC_PATHWAY
Species: Homo sapiens
Database: MSigDB 2026.2.Hs, BioCarta pathways
Description: Control of skeletal myogenesis by HDAC & calcium/calmodulin-dependent kinase (CaMK). The differentiation of muscle cells is transcriptionally regulated, in part by the myocyte enhancer factor-2, MEF2. During myogenesis MEF2 binds to MyoD and other basic helix-loop-helix factors to activate transcription of genes involved in muscle cell differentiation. Transcriptional activation by MEF2 is blocked by interaction with HDAC5 and other histone deacetylases. In undifferentiated myoblasts, HDAC5 is present in the nucleus where it binds to MEF2 to block activation of muscle genes. When activated by IGF-1 signaling, CaM kinase phosphorylates HDAC proteins, causing them to be exported from the nucleus, releasing the block on MEF2 transcriptional activation and allowing differentiation to proceed. Transcription cofactors also interact with MEF2 to contribute to gene regulation and myogenesis. The transcriptional regulator NFAT, for example, acts as a cofactor for MEF2 when calcium and calcineurin signaling activate it. There are four members of the Mef2 gene family, Mef2a-2d. Mef2a is expressed in brain, heart and skeletal muscle. Mef2c is involved in myogenesis in cardiac and skeletal muscle. Mef2d is widely expressed, and may be involved in the regulation of T cell function as well as muscle. Several factors regulate Mef2 transcription factors, including Map kinases and histone deacetylase (HDAC) enzymes. Mef2 is phosphorylated by p38 map kinase, and phosphorylation of Mef2c by p38 contributes to skeletal muscle differentiation. BMK-1 (also called Erk5) is another member of the Map kinase family that regulates the activity of Mef2 family members and is unique in that it appears itself to possess a transcriptional activation domain and act as a transcriptional coactivator. Mekk3 disruption prevented normal cardiovascular development in mice and appears to signal through p38 and Mef2c in normal cardiovascular development.

Members (25):
AVP MAPK7 CALM1 NFATC1 PIK3R1 PIK3CG PIK3CA CALM2 PPP3CB CALM3 MAP2K6 AKT1 HDAC5 IGF1 CAMK1 YWHAH MAPK14 PPP3CC PPP3CA MYOD1 CABIN1 IGF1R NFATC2 INSR CAMK1G
